Organism: Candida albicans SC5314
Source: Gene Ontology annotations
Aspect: molecular function
Evidence codes: IBA biological aspect of ancestor; IDA direct assay

Genes annotated directly (3):
- SIZ1: enables, IBA
- FGR3 (Fgr3p): enables, IDA PMID:26112173; IBA
- MMS21: enables, IBA

GO term: SUMO ligase activity
Catalysis of the transfer of SUMO to a substrate protein via the reaction X-SUMO + S = X + S-SUMO, where X is either an E2 or E3 enzyme, the X-SUMO linkage is a thioester bond, and the S-SUMO linkage is an isopeptide bond between the C-terminal amino acid of SUMO and the epsilon-amino group of lysine residues in the substrate.
Identifier: GO:0061665
Parent terms: is a SUMO transferase activity; is a ubiquitin-like protein ligase activity
